# phosphoethanolamine phosphatase activity

Organism: Sus scrofa
Source: Gene Ontology annotations
Aspect: molecular function
Evidence codes: IBA biological aspect of ancestor

Catalysis of the reaction: phosphoethanolamine + H2O = ethanolamine + phosphate.

Genes annotated directly (2):
- LOC102158609 (phosphoethanolamine/phosphocholine phosphatase): enables, IBA
- PHOSPHO1 (phosphoethanolamine/phosphocholine phosphatase 1): enables, IBA

Identifier: GO:0052732
Parent terms: is a phosphatase activity
